Organism: Homo sapiens
Source: Harmonizome dataset TISSUES Text-mining Tissue Protein Expression Evidence Scores
Set type: tissue
Association: protein-tissue associations from automated text-mining of biomedical literature
Measurement: association by text-mining

Genes (157):
OVGP1, KRT20, MUC2, NF1, KRT7, KRAS, MUC1, NRAS, SYP, SST, CDX2, TP53, CHGA, HRAS, MUC6, FAM3C, PGRMC2, ENO2, PTGES3, CDKN2A, MUC5B, ALPG, ALPL, ALPP, GAST,
GPS1, SMAD4, CCK, SHKBP1, APOLD1, HMX3, CRISP3, CHRM5, GGT1, ZNF197, MKI67, MUC7, TECTB, MLH1, CLGN, GPS2, CELA1, KRT17, CELA3B, HEXD, ESR1, RAD23B, SERPINA4, GGT2P, PGRMC1,
CA3, RNASEL, STAB2, MSLN, CA2, SLC29A1, IGFBP6, PCNA, SIX1, PTGES, FOXG1, APEX1, CHRM4, RERE, IGHV4-34, PGF, TACR3, ZNF135, AKR1C3, DNAH8, SLC25A4, PGR, BBS1, FOXI1, CCND1,
COPS2, CD79A, MSH6, ENPEP, VIP, CTAG2, FGB, B3GAT1, OR10R2, CCNH, CALCA, CTNNB1, OXTR, CALCB, WNT9B, COL4A2, ERBB2, GCG, IRX2-DT, ESRRB, ACR, MUC4, TFF3, SCGB2A2, CHFR,
GOT1, FDXR, CHRM1, TACR2, OTX2, CLDN4, PTGES2, MRC1, PTPRF, SERPINB8, APC, MSH2, MPIG6B, PIDD1, GREM1, PDPN, PCLAF, NOS1, FABP5, ADGRV1, CYS1, GOT2, S100A4, BMP5, DPP7,
MIR31, MED28, PTGS2, OTX1, EYA1, PRRC2A, RB1, ADAM2, AMY1B, AMY1C, IGFBP5, AMY1A, INS, FGF10, FOXJ1, SIL1, WNT2B, PIK3CA, HHAT, MAP3K20, XRCC3, GBX2, CD5, CEACAM5, MGAM,
HAS3, MRI1, DUT, WWOX, AFP, PPY, BCHE

Set: ampulla
The constant contraction of ampulla (to extend and retract the tube feet) helps to move a starfish. The ampullae are teeth like structures surrounding the radial canal. (BRENDA Tissue and Enzyme Source Ontology, BTO_0002124)
